Peripheral T-cell lymphoma
Homo sapiens, Enrichr library Rare Diseases AutoRIF Gene Lists

Set type: genes associated with a disease
Resource: https://amp.pharm.mssm.edu/geneshot/

Genes (111):
- TLE5 (TLE family member 5, transcriptional modulator)
- STAT3 (signal transducer and activator of transcription 3)
- SCT (secretin)
- CASP8 (caspase 8)
- CTLA4 (cytotoxic T-lymphocyte associated protein 4)
- ZAP70 (zeta chain of T cell receptor associated protein kinase 70)
- GZMB (granzyme B)
- ADA (adenosine deaminase)
- IL2 (interleukin 2)
- SRC (SRC proto-oncogene, non-receptor tyrosine kinase)
- MUM1
- AURKA (aurora kinase A)
- CDKN1A (cyclin dependent kinase inhibitor 1A)
- BCL2L1 (BCL2 like 1)
- CASP3 (caspase 3)
- CR1 (complement C3b/C4b receptor 1 (Knops blood group))
- PNP (purine nucleoside phosphorylase)
- FAS (Fas cell surface death receptor)
- TNF (tumor necrosis factor)
- CSF3R (colony stimulating factor 3 receptor)
- CXCR5 (C-X-C motif chemokine receptor 5)
- MPO (myeloperoxidase)
- LCK (LCK proto-oncogene, Src family tyrosine kinase)
- CD14 (CD14 molecule)
- CCL17 (C-C motif chemokine ligand 17)
- CBL (Cbl proto-oncogene)
- RHO (rhodopsin)
- MYC (MYC proto-oncogene, bHLH transcription factor)
- BIRC5 (baculoviral IAP repeat containing 5)
- IDH2 (isocitrate dehydrogenase (NADP(+)) 2)
- ICAM1 (intercellular adhesion molecule 1)
- CD86 (CD86 molecule)
- BCL6 (BCL6 transcription repressor)
- FASLG (Fas ligand)
- IL4 (interleukin 4)
- CD28 (CD28 molecule)
- FH (fumarate hydratase)
- DNMT3A (DNA methyltransferase 3 alpha)
- IRF4 (interferon regulatory factor 4)
- IL15 (interleukin 15)
- CD1A (CD1a molecule)
- ALK (ALK receptor tyrosine kinase)
- APC (APC regulator of Wnt signaling pathway)
- XIAP (X-linked inhibitor of apoptosis)
- CR2 (complement C3d receptor 2)
- IL21 (interleukin 21)
- MKI67 (marker of proliferation Ki-67)
- CCR4 (C-C motif chemokine receptor 4)
- ICOS (inducible T cell costimulator)
- NRM (nurim)
- GATA3 (GATA binding protein 3)
- ITCH (itchy E3 ubiquitin protein ligase)
- HP (haptoglobin)
- PDCD1 (programmed cell death 1)
- CD33 (CD33 molecule)
- CD68 (CD68 molecule)
- CXCR3 (C-X-C motif chemokine receptor 3)
- CD80 (CD80 molecule)
- BAX (BCL2 associated X, apoptosis regulator)
- CCR7 (C-C motif chemokine receptor 7)
- SYK (spleen associated tyrosine kinase)
- CD44 (CD44 molecule (IN blood group))
- CD34 (CD34 molecule)
- CXCR4 (C-X-C motif chemokine receptor 4)
- ATM (ATM serine/threonine kinase)
- CD79A (CD79a molecule)
- REN (renin)
- CD79B (CD79b molecule)
- UCHL1 (ubiquitin C-terminal hydrolase L1)
- ITK (IL2 inducible T cell kinase)
- BCL2 (BCL2 apoptosis regulator)
- FOXP3 (forkhead box P3)
- EFS (embryonal Fyn-associated substrate)
- NODAL (nodal growth differentiation factor)
- TIA1 (TIA1 cytotoxic granule associated RNA binding protein)
- KIT (KIT proto-oncogene, receptor tyrosine kinase)
- CD24 (CD24 molecule)
- CARS1 (cysteinyl-tRNA synthetase 1)
- MALT1 (MALT1 paracaspase)
- RHOA (ras homolog family member A)
- CD2 (CD2 molecule)
- CD27 (CD27 molecule)
- PAX5 (paired box 5)
- PDGFRA (platelet derived growth factor receptor alpha)
- PTS (6-pyruvoyltetrahydropterin synthase)
- PTEN (phosphatase and tensin homolog)
- CD19 (CD19 molecule)
- TET2 (tet methylcytosine dioxygenase 2)
- MLN (motilin)
- CDKN2A (cyclin dependent kinase inhibitor 2A)
- FYN (FYN proto-oncogene, Src family tyrosine kinase)
- CD52 (CD52 molecule)
- BAD (BCL2 associated agonist of cell death)
- JAK3 (Janus kinase 3)
- CD22 (CD22 molecule)
- HLA-A (major histocompatibility complex, class I, A)
- CD7 (CD7 molecule)
- CD69 (CD69 molecule)
- CD38 (CD38 molecule)
- CD40 (CD40 molecule)
- IL10 (interleukin 10)
- HLA-B (major histocompatibility complex, class I, B)
- CD5 (CD5 molecule)
- MTOR (mechanistic target of rapamycin kinase)
- BCR (BCR activator of RhoGEF and GTPase)
- PCNA (proliferating cell nuclear antigen)
- CXCL13 (C-X-C motif chemokine ligand 13)
- TP53 (tumor protein p53)
- NOTCH1 (notch receptor 1)
- CD4 (CD4 molecule)
- GAN (gigaxonin)
